Organism: Homo sapiens
Source: ChEA3 tissue library, other lower GI
Content: genes co-expressed with the factor in samples of this tissue

Co-expressed genes (300):
TK1, CDC20, ASF1B, GTSE1, CDCA5, PKMYT1, PTTG1, TACC3, BIRC5, FANCA, HJURP, H2AX, HMGB2, LIG1, UBE2C, MCM7, AURKB, E2F1, MCM5, H2AZ1, KIFC1, CHTF18, CDCA8, CDT1, CDCA3,
CHAF1A, UBE2S, PPM1G, RANBP1, TROAP, PLK1, NCAPH, NME4, CDK16, KIF20A, CLSPN, HNRNPAB, DHFR, FEN1, CDKN3, SAPCD2, CCNB2, SUFU, DNMT1, SLC25A1, PHGDH, CDC45, TEDC2, KIF2C, RECQL4,
CCNB1, C21orf58, ALPL, SPC24, MND1, CREB3L4, ZWINT, RRM2, CENPF, ZNF282, HMGN5, TPX2, PAQR4, MTHFD1, MCM3, AURKA, POLD1, SPDEF, CDCA4, NT5DC2, KIF4A, NUSAP1, KCNG1, TCF19, MIS18A,
CKS2, WDR77, ZMYM3, ISYNA1, NCAPD2, STMN1, DKC1, RNASEH2A, CENPM, GINS2, HS6ST1, HNRNPUL1, ICMT, POC1A, MXD3, DUS1L, FBL, TRIM28, SCRN2, LMNB2, RPL6, PACSIN1, UBE2T, PSRC1, C19orf48P,
AKT2, WDR5, TENM2, LDHB, PHLDA3, ZDHHC9, HMGN2, TUBG1, RAD54L, TRAP1, ECH1, TYMS, TOMM34, PRR11, DSN1, RALY, EBP, CKB, PODXL2, CALB2, YY1AP1, BEX1, ATP6V0E2, KCNK15, PHB2,
CEP131, PTOV1, TMEM201, CENPS-CORT, RABL6, SARS2, PCLAF, SSRP1, SLC26A4, CDC6, MDK, STRA13, RFLNB, EIF3C, MYL6B, PABPN1, MKI67, TRAIP, E2F2, SRRM1, CDC25C, LRRC45, PIMREG, GATA2, MMAB,
RPL12, FZR1, PRKCSH, MZT2A, TIPE1, SPOUT1, RP11-356M20.1, WDR90, MZT2B, POLR3H, RASSF4, TMEM106C, ITFG2, CPNE1, CRACR2B, TMEM97, RMND5B, TCOF1, SNRPA, DNAJC9, SULT2B1, H2AC20, AC004381.6, EIF4H, RPS4X,
EFNA4, CENPW, OLFM1, SAC3D1, RPS16, ATAD3A, UHRF1, APLP1, HMGB3, RPS11, MBD3, JTB, XRCC1, ZNF511, ERGIC3, H1-1, PA2G4, SEZ6L2, COMMD4, THAP4, FASTKD4, PSMC4, KRT17, RFC2, PPP2R1A,
XAB2, NPDC1, ATP13A1, LSM4, DIAPH3, HSD11B2, ARFIP2, KIF22, NKPD1, EIF3I, RNASEH1P1, ARHGEF39, TJAP1, NUP93, ZNF76, LIMCH1, CCDC34, NCAPH2, DEAF1, TP53, CCNJL, HROB, NACA, CAPNS1, ATIC,
XRCC3, H1-4, LPCAT3, PGM5P4, APOBEC3B, KNSTRN, PTPA, TIMM50, ADAM15, TIMELESS, NSUN5P2, FANCG, AHSA1, PDCD2L, PAF1, APOBEC3C, AIFM1, ATRIP, POLA2, BCL2L12, IFT27, SMG9, TEDC1, DDX41, YBX1,
NUP62, ABHD12, TCEA3, UROS, RPS25, ID3, EIF5A, NUDCD3, TRH, CA11, PYCR1, HMG20B, SPTBN2, TRPM2, MARCKSL1, ILF3, BSCL2, CHLSN, RCCD1, FBF1, PRPF19, PLP2, NELFCD, PPIA, OAZ1,
TUFM, PKN3, TESK1, DCXR, PIAS3, ALDH4A1, DARS1, DYNC2I2, FOXM1, FAM174B, PGAP6, SF3B2, RPS14, RAB8A, GIT1, PRMT1, TCF3, FARSB, CD151, SLC25A11, DRC5, EMC10, PAGR1, ARRDC1, HES6

Transcription factor: MYBL2 (MYB proto-oncogene like 2)
